Organism: Danio rerio
Source: FishEnrichr library Phenotype GeneRIF
Set type: genes linked to the term through PubMed papers that mention both

Genes (15):
- crip2 (cysteine rich protein 2)
- cxcl12a (C-X-C motif chemokine ligand 12a)
- cyp26b1 (cytochrome P450 family 26 subfamily B member 1)
- cyp26c1 (cytochrome P450 family 26 subfamily C member 1)
- efnb2a (ephrin B2a)
- epha4a (eph receptor A4a)
- etv5b (ETS variant transcription factor 5b)
- fgf20a (fibroblast growth factor 20a)
- hdac1 (histone deacetylase 1)
- hnf1ba (HNF1 homeobox Ba)
- hoxb4a (homeobox B4a)
- med12 (mediator complex subunit 12)
- notch1a (notch receptor 1a)
- unc5b (unc-5 netrin receptor B)
- wnt3a (wingless-type MMTV integration site family, member 3A)

Gene set: rhombomere 6
